Organism: Candidozyma auris
Source: Gene Ontology annotations
Aspect: molecular function
Evidence codes: IEA electronic annotation

Genes annotated directly (2):
- B9J08_001255: enables, IEA
- B9J08_004015: enables, IEA

GO term: alpha-1,4-glucosidase activity
Catalysis of the hydrolysis of terminal, non-reducing alpha-(1->4)-linked alpha-D-glucose residues with release of alpha-D-glucose.
Identifier: GO:0004558
Parent terms: is a alpha-glucosidase activity
